Organism: Homo sapiens
Source: Enrichr library Rummagene signatures
Set type: gene sets mined from supplementary tables of open-access papers
Resource: https://rummagene.com/

Labelled down (71):
- TBC1D9 (TBC1 domain family member 9)
- JUN (Jun proto-oncogene, AP-1 transcription factor subunit)
- ZCCHC24 (zinc finger CCHC-type containing 24)
- H3C14 (H3 clustered histone 14)
- AKR1C4 (aldo-keto reductase family 1 member C4)
- PTPRM (protein tyrosine phosphatase receptor type M)
- FLNC (filamin C)
- PRNP (prion protein (Kanno blood group))
- H3C15 (H3 clustered histone 15)
- AKR1C1 (aldo-keto reductase family 1 member C1)
- CXCL12 (C-X-C motif chemokine ligand 12)
- CYP1B1 (cytochrome P450 family 1 subfamily B member 1)
- SERPINF1 (serpin family F member 1)
- PLAUR (plasminogen activator, urokinase receptor)
- CSRP1 (cysteine and glycine rich protein 1)
- NABP1 (nucleic acid binding protein 1)
- ULBP1 (UL16 binding protein 1)
- TNC (tenascin C)
- ITGA5 (integrin subunit alpha 5)
- CDKN1A (cyclin dependent kinase inhibitor 1A)
- S100A6 (S100 calcium binding protein A6)
- HEG1 (heart development protein with EGF like domains 1)
- TSPYL5 (TSPY like 5)
- PTGR3 (prostaglandin reductase 3)
- CAPN2 (calpain 2)
- IGF2 (insulin like growth factor 2)
- ANXA1 (annexin A1)
- NAV3 (neuron navigator 3)
- WLS (Wnt ligand secretion mediator)
- TRAM2 (translocation associated membrane protein 2)
- ULBP2 (UL16 binding protein 2)
- LIX1L (limb and CNS expressed 1 like)
- GLIS3 (GLIS family zinc finger 3)
- BDNF (brain derived neurotrophic factor)
- S100A16 (S100 calcium binding protein A16)
- ULBP3 (UL16 binding protein 3)
- ARSJ (arylsulfatase family member J)
- GASK1B (golgi associated kinase 1B)
- ITPRID2 (ITPR interacting domain containing 2)
- ZEB2 (zinc finger E-box binding homeobox 2)
- ATP10D (ATPase phospholipid transporting 10D (putative))
- AKR1C2 (aldo-keto reductase family 1 member C2)
- MRC2 (mannose receptor C-type 2)
- NEXN (nexilin F-actin binding protein)
- SLC2A10 (solute carrier family 2 member 10)
- ITPRIPL2 (ITPRIP like 2)
- SLC1A4 (solute carrier family 1 member 4)
- COMT (catechol-O-methyltransferase)
- IL6 (interleukin 6)
- COL5A2 (collagen type V alpha 2 chain)
- SRPX (sushi repeat containing protein X-linked)
- FAS (Fas cell surface death receptor)
- H3C13 (H3 clustered histone 13)
- AXL (AXL receptor tyrosine kinase)
- FOXD1 (forkhead box D1)
- LHFPL6 (LHFPL tetraspan subfamily member 6)
- PAPPA (pappalysin 1)
- TENT5A (terminal nucleotidyltransferase 5A)
- ANTXR2 (ANTXR cell adhesion molecule 2)
- LAMB2 (laminin subunit beta 2)
- NR3C1 (nuclear receptor subfamily 3 group C member 1)
- BAG3 (BAG cochaperone 3)
- APCDD1 (APC down-regulated 1)
- CCL2 (C-C motif chemokine ligand 2)
- TWIST1 (twist family bHLH transcription factor 1)
- F3 (coagulation factor III, tissue factor)
- AKR1C3 (aldo-keto reductase family 1 member C3)
- LGALS1 (galectin 1)
- GRK5 (G protein-coupled receptor kinase 5)
- AMIGO2 (adhesion molecule with Ig like domain 2)
- FOXC1 (forkhead box C1)

Gene list: PMC2941458-pone.0012664.s015.xls-down Only es-Unnamed 1
Study: PMC2941458
